Gene group: Cytosolic glutamic acid-ttc transfer rnas (TRNA-C-GLU-TTC)
Species: Drosophila melanogaster
Database: FlyBase gene groups
Identifier: FBgg0000427
Parent terms: subgroup of Cytosolic glutamic acid transfer rnas (TRNA-C-GLU)

Members (6):
- tRNA:Glu-TTC-1-2 (transfer RNA:Glutamic acid-TTC 1-2)
- tRNA:Glu-TTC-1-1 (transfer RNA:Glutamic acid-TTC 1-1)
- tRNA:Glu-TTC-1-6 (transfer RNA:Glutamic acid-TTC 1-6)
- tRNA:Glu-TTC-1-3 (transfer RNA:Glutamic acid-TTC 1-3)
- tRNA:Glu-TTC-1-4 (transfer RNA:Glutamic acid-TTC 1-4)
- tRNA:Glu-TTC-1-5 (transfer RNA:Glutamic acid-TTC 1-5)
